Organism: Danio rerio
Source: Gene Ontology annotations
Aspect: molecular function
Evidence codes: IBA biological aspect of ancestor; IEA electronic annotation; IGI genetic interaction

Genes annotated directly (5):
- pomt1 (protein-O-mannosyltransferase 1): enables, IGI with pomt2 PMID:20466645; IEA; IBA
- pomt2 (protein-O-mannosyltransferase 2): enables, IGI with pomt1 PMID:20466645; IEA; IBA
- tmtc1 (transmembrane O-mannosyltransferase targeting cadherins 1): enables, IEA
- tmtc3 (transmembrane O-mannosyltransferase targeting cadherins 3): enables, IEA
- tmtc4 (transmembrane O-mannosyltransferase targeting cadherins 4): enables, IEA

GO term: dolichyl-phosphate-mannose-protein mannosyltransferase activity
Catalysis of the reaction: dolichyl phosphate D-mannose + protein = dolichyl phosphate + O-D-mannosylprotein.
Identifier: GO:0004169
Synonyms: dolichyl-phosphate-mannose-protein O-mannosyltransferase activity; protein O-mannosyltransferase activity
Parent terms: is a mannosyltransferase activity; is a catalytic activity, acting on a protein
